Organism: Homo sapiens
Source: Harmonizome dataset GDSC Cell Line Gene Expression Profiles
Set type: cell line
Association: gene-cell line associations by differential expression of gene across cell lines
Measurement: gene expression by microarray

High expression (231):
DUS4L, TMEM126B, MMP7, LSM8, CYB5R4, DHX32, ZNF277, DLD, TMEM106B, HIGD1B, CHAD, IL33R, DNAJC2, CAPZA2, P3H4, EIF1, ORC5, DHRS9, DDX52, PTER, KLF15, MET, DUSP14, GRIN2D, PSMB3,
PLAAT4, KLHL11, RPP30, PSMC2, TES, KCND3, MC2R, SEMA3A, PLAAT3, ACSL5, OTUD7B, GYPA, STEAP1, RPL19, SRI, TADA2A, JUP, OR10H3, CCL21, AFDN, PSMD3, KCNQ1DN, NACA2, CYLC1, ST7,
MTAP, IL13, VPS35, GPR39, CDK12, TSSK2, GHRHR, TUB, FOXD3, GPR68, COPS6, RPL23, ARPC1A, RAMP3, CSTF1, MUSK, IFNA4, TCP1, MAGEB4, GSDMB, AMHR2, EPHB4, POLR2J, GFRA3, ZNF200,
GUCY2F, GK, GABRR2, HLA-C, AGFG2, OTUB2, IFNG, PALB2, KLK6, PPIA, DUSP7, DBNDD2, LLGL1, ELL, ACTL8, NOS1, H4C1, ACSBG2, DIAPH2-AS1, HRH4, CWC25, MC5R, PPBP, HLA-A, TACR2,
UTP6, HBP1, GPR32, CLDN18, TAAR3P, GNE, TBR1, NAG18, SCN10A, VPS26A, GLP2R, APOBEC3B, IRAK1, SLC41A3, MTHFR, PCDHGA11, CHST4, MIA2, ZC3H15, NUDT13, PLA2G1B, CEACAM8, BID, LASP1, CTR9,
CBLIF, SPATA1, GABRA1, LILRB2, CYP3A43, SSTR4, RPS2, BLTP2, GHSR, MED1, SMURF1, RNF126P1, RPL23A, ETV7, PDE6C, PRM1, RAB27B, ITPKC, NIF3L1, UFC1, BRCC3, GPX5, TMC5, PKN2, KCNA1,
HTR1D, PLA2G10, PRSS50, CYB5B, SDF2, ANXA2, ZNF185, ABCB11, FIS1, HOXB1, DDX43, ZNF292, IGLC2, MAP3K13, CYSLTR2, GRM5, STEAP4, PLA2G5, MED24, HNRNPF, PRKN, ANXA10, GRB7, CTLA4, CNNM1,
TCL6, RNF185, PRSS3, ATP5F1C, MYOC, DNASE1, ERN1, KLF1, STARD3, FEZF2, ADAM2, RIPK2, CR1, AGPAT5, ADAM15, MYO6, HSPA14, APOF, A4GNT, CCN6, KPNA3, FABP2, HMOX2, POLR3K, ADRA1A,
GFM1, PRAMEF10, DRD3, TMEM185B, VENTX, PPA1, PTPN3, SLC12A9, MIP, IFRD1, KRT84, EFR3B, SLCO1B1, ELOA2, DRC3, LIPA, ITGA2, NEU3, STX17, ZDHHC6, MRPS16, AGMAT, ALDOAP2, DDX21, MYBPC1,
MYOF, CLCN2, AP3S1, KCNJ14, UGT2B28, TMPRSS5

Low expression (172):
MAN2C1, HNRNPUL2, POFUT2, PHACTR4, ERF, WDR70, FBXO42, S100PBP, ZNF16, PIN1, STXBP1, ZNF408, H6PD, TRDMT1, BAP1, ELOVL5, SLC38A12, ARL6IP4, IFT122, USP48, EEF1G, NUCKS1, GAPDHS, HNRNPH1, ATP5MC1,
SHARPIN, SLC2A3P1, LINC00339, ENDOG, VPS13B, ZNF248, TCTA, SRSF5, SIDT2, CITED2, SETD4, COQ8B, AAAS, PI4KA, RNF31, SRBD1, ATP9B, MED31, KIF3A, FASTK, DPYSL2, CHSY1, DES, DYRK1A, GNB1,
PPP5C, MPHOSPH9, CLK3, ZNF211, TEP1, VPS39, RNMT, KAT2A, ZNF226, GAR1, SLC26A6, TRAPPC10, SON, CHST12, DUS2, AGO3, TRIM52, WNK1, FXR2, FBXO11, ARHGEF9, HIRA, CLSTN1, DNAJB5, GGA3,
SUGP1, RBM22, UBTF, TARDBP, ETFB, DXO, CHFR, PAPOLG, CCT6B, SATL1, GSTZ1, SH3BGR, FNBP1, DELE1, FBXW2, WDR7, LARS1, MAPRE2, SIRT4, LTB4R, SEC24A, BCKDHA, COL7A1, RLF, FOXJ3,
CSNK1G1, MARCHF6, ZSCAN26, ULK4, ZNF264, ACTR3B, FAHD2A, ZNF280D, CHMP6, NDUFS7, TBC1D5, BGLAP, ANAPC5, ANTXR1, THRAP3, SYNM, MNT, WDR82, GATB, HOXC4, GPR161, FKSG49, SYF2, ATP5MC2, FGF2,
MST1, ZMYM3, LRP4, FUZ, HLCS, TOP2B, APOM, TRIM66, NR2C1, LAIR1, CTNNB1, ZNF324B, KCNJ5, RCBTB2, ELP6, TMEM163, UBE4B, TNFRSF4, FANCC, SPAG7, AIPL1, PEX26, AZI2, ZNF768, LIN7B,
MORF4L1, SRA1, RNF41, PAN2, SEC13, LSM14A, LRCH3, CSAD, HSD17B14, ZNF274, DHPS, ATP13A1, ZNF573, SULT1A3, DENND4B, AKAP8L, TCP11L1, RBM5, SNRNP40, MYCBP2, EVL, ZNF268

Gene set: OE33
